heparin cofactor II deficiency
Rattus norvegicus, Rat Genome Database disease ontology annotations

A thrombophilia characterized by increased risk of thromboembolism that has material basis in heterozygous mutation in the HCF2 gene on chromosome 22q11.21.

Identifier: DOID:0111901
Synonyms: HCF 2 deficiency; HCF2 deficiency; HCF II deficiency; SERPIND1-RELATED CONDITION; susceptibility to thrombophilia due to heparin cofactor II deficiency; THPH10
Parent terms: is a autosomal dominant disease; is a thrombosis; is a thrombophilia
Evidence codes: ISO sequence orthology

Genes annotated directly (2):
- Eif4g3 (eukaryotic translation initiation factor 4 gamma, 3): ISO from ClinVar PMID:25741868
- Serpind1 (serpin family D member 1): ISO from CTD; ISO from OMIM
